# inorganic anion transport (GO:0015698)

Organism: Drosophila melanogaster
Source: FlyEnrichr library GO Biological Process 2018
Set type: genes annotated to a Gene Ontology biological process

Genes (25):
Best1 Best2 Best3 Best4 Bmcp CG10353 CG16736 CG3638 CG6938 ClC-a Clic Dic1 Dic2 Dic3 Dic4 GluClalpha HisCl1 Mpcp1 Mpcp2 Ncc69 ort Prestin subdued tty wwk
